Organism: Homo sapiens
Source: DSigDB
Evidence: approved drug, PubChem bioassay activity

Targets (60):
- ACHE (acetylcholinesterase (Yt blood group)): IC50 25.55 uM
- ADORA1 (adenosine A1 receptor): IC50 2.856 uM
- ADORA2A (adenosine A2a receptor): IC50 9.013 uM
- ADORA3 (adenosine A3 receptor): IC50 2.208 uM
- ADRA1D (adrenoceptor alpha 1D): IC50 10.826 uM
- ADRA2A (adrenoceptor alpha 2A): IC50 14.127 uM
- ADRA2B (adrenoceptor alpha 2B): IC50 11.698 uM
- ADRA2C (adrenoceptor alpha 2C): IC50 15.151 uM
- ADRB1 (adrenoceptor beta 1): IC50 22.088 uM
- AOX1 (aldehyde oxidase 1): IC50 0.46 uM
- APAF1 (apoptotic peptidase activating factor 1)
- AR (androgen receptor): Potency 17.2379 uM; AR Potency (uM) 27.7149 uM; Ratio Potency (uM) 33.3603 uM; Potency 43.6412 uM
- AVPR1A (arginine vasopressin receptor 1A): IC50 25.925 uM
- BARD1 (BRCA1 associated RING domain 1)
- BRCA1 (BRCA1 DNA repair associated)
- CHRM1 (cholinergic receptor muscarinic 1): IC50 15.171 uM
- CHRM3 (cholinergic receptor muscarinic 3): IC50 18.432 uM
- CHRM4 (cholinergic receptor muscarinic 4)
- CYP19A1 (cytochrome P450 family 19 subfamily A member 1): Potency 60.6336 uM
- CYP2C19 (cytochrome P450 family 2 subfamily C member 19)
- CYP2C9 (cytochrome P450 family 2 subfamily C member 9)
- CYP2D6 (cytochrome P450 family 2 subfamily D member 6 (gene/pseudogene))
- CYP3A4 (cytochrome P450 family 3 subfamily A member 4): Potency 10.0 uM
- CYSLTR1 (cysteinyl leukotriene receptor 1): IC50 17.745 uM
- DRD1 (dopamine receptor D1): IC50 7.763 uM
- DRD2 (dopamine receptor D2): IC50 13.321 uM
- DRD3 (dopamine receptor D3): IC50 8.796 uM
- ESR1 (estrogen receptor 1): EC50 7e-06 uM; Ki 0.000126 uM; Ki 0.000128 uM; Potency 0.0004 uM
- ESR2 (estrogen receptor 2): Ki 0.000126 uM; Ki 0.000128 uM; Ki 0.00063 uM; IC50 0.004 uM
- ESRRG (estrogen related receptor gamma): EC50 0.63 uM
- FYN (FYN proto-oncogene, Src family tyrosine kinase): IC50 14.233 uM
- GFER (growth factor, augmenter of liver regeneration)
- GMNN (geminin DNA replication inhibitor): Potency 23.715 uM
- GNA15 (G protein subunit alpha 15)
- HSPB1 (heat shock protein family B (small) member 1): Ratio Potency (uM) 54.941 uM
- HTR2A (5-hydroxytryptamine receptor 2A): IC50 4.79 uM
- HTR2B (5-hydroxytryptamine receptor 2B): IC50 3.14 uM
- HTR6 (5-hydroxytryptamine receptor 6): IC50 12.892 uM
- MAPK14 (mitogen-activated protein kinase 14): IC50 32.903 uM
- MDM2 (MDM2 proto-oncogene)
- MDM4 (MDM4 regulator of p53)
- NFE2L2 (NFE2 like bZIP transcription factor 2): Ratio Potency (uM) 10.7823 uM; Potency 29.8493 uM
- NR1H4 (nuclear receptor subfamily 1 group H member 4): Potency 39.8107 uM; Potency 44.6684 uM
- NR3C1 (nuclear receptor subfamily 3 group C member 1): IC50 10.6 uM
- OPRD1 (opioid receptor delta 1): IC50 2.718 uM
- OPRK1 (opioid receptor kappa 1): IC50 4.563 uM
- OPRM1 (opioid receptor mu 1): IC50 5.778 uM
- PTGS1 (prostaglandin-endoperoxide synthase 1): IC50 5.6 uM
- RORC (RAR related orphan receptor C): Potency 33.4915 uM
- SLC5A7 (solute carrier family 5 member 7): IC50 12.5893 uM
- SLC6A2 (solute carrier family 6 member 2): IC50 3.67 uM
- SLC6A3 (solute carrier family 6 member 3): IC50 1.071 uM
- SLC6A4 (solute carrier family 6 member 4): IC50 12.492 uM
- TAAR1 (trace amine associated receptor 1)
- TACR2 (tachykinin receptor 2): IC50 9.553 uM
- TBXAS1 (thromboxane A synthase 1): IC50 4.359 uM
- TNNC1 (troponin C1, slow skeletal and cardiac type)
- TNNI3 (troponin I3, cardiac type)
- TNNT2 (troponin T2, cardiac type)
- TP53 (tumor protein p53): Potency 13.5742 uM; Potency 15.3553 uM; Ratio Potency (uM) 16.5803 uM; Ratio Potency (uM) 18.311 uM

Compound: diethylstilbestrol
